Set: PMC1199368__F5
Species: Homo sapiens
Database: Harmonizome dataset PFOCR Pathway Figure Associations 2023
Description: Candidate genes that are involved with the metabolism of androgen and estrogen (Pathway Figure Optical Character Recognition, )
Study: PMC1199368
Link: https://pfocr.wikipathways.org/figures/PMC1199368__F5.html
Set type: pathway

Genes (11):
- COMT (catechol-O-methyltransferase)
- CYP11A1 (cytochrome P450 family 11 subfamily A member 1)
- GSTP1 (glutathione S-transferase pi 1)
- UGT2B15 (UDP glucuronosyltransferase family 2 member B15)
- SCP2 (sterol carrier protein 2)
- AR (androgen receptor)
- STS (steroid sulfatase)
- LHB (luteinizing hormone subunit beta)
- SHBG (sex hormone binding globulin)
- ESR2 (estrogen receptor 2)
- HSD17B1 (hydroxysteroid 17-beta dehydrogenase 1)
